Gene set: Hypocalcified amelogenesis imperfecta ORPHA:100032
Species: Homo sapiens
Database: Enrichr library Orphanet Augmented 2021
Set type: genes associated with a disease
Resource: http://www.orphadata.org/

Genes (104):
- ADGRF4 (adhesion G protein-coupled receptor F4)
- AGR2 (anterior gradient 2, protein disulphide isomerase family member)
- ALDH3B2 (aldehyde dehydrogenase 3 family member B2)
- ALS2CL (ALS2 C-terminal like)
- AMTN (amelotin)
- ANXA8 (annexin A8)
- AP1M2 (adaptor related protein complex 1 subunit mu 2)
- ATP2C2 (ATPase secretory pathway Ca2+ transporting 2)
- B3GNT3 (UDP-GlcNAc:betaGal beta-1,3-N-acetylglucosaminyltransferase 3)
- BICDL2 (BICD family like cargo adaptor 2)
- C19orf33 (chromosome 19 open reading frame 33)
- C1orf116 (chromosome 1 open reading frame 116)
- C1orf210 (chromosome 1 open reading frame 210)
- C6orf132 (chromosome 6 open reading frame 132)
- CBLC (Cbl proto-oncogene C)
- CDH1 (cadherin 1)
- CDH3 (cadherin 3)
- CEACAM6 (CEA cell adhesion molecule 6)
- CHMP4C (charged multivesicular body protein 4C)
- CLDN4 (claudin 4)
- CLDN7 (claudin 7)
- CRB3 (crumbs cell polarity complex component 3)
- EHF (ETS homologous factor)
- ELF3 (E74 like ETS transcription factor 3)
- EPN3 (epsin 3)
- EPPK1 (epiplakin 1)
- ESRP1 (epithelial splicing regulatory protein 1)
- ESRP2 (epithelial splicing regulatory protein 2)
- EVPL (envoplakin)
- FAM110C (family with sequence similarity 110 member C)
- FGFBP1 (fibroblast growth factor binding protein 1)
- FXYD3 (FXYD domain containing ion transport regulator 3)
- GJB3 (gap junction protein beta 3)
- GJB4 (gap junction protein beta 4)
- GJB5 (gap junction protein beta 5)
- GPR87 (G protein-coupled receptor 87)
- GRB7 (growth factor receptor bound protein 7)
- GRHL2 (grainyhead like transcription factor 2)
- IGFL1 (IGF like family member 1)
- IRF6 (interferon regulatory factor 6)
- ITGB4 (integrin subunit beta 4)
- ITGB6 (integrin subunit beta 6)
- KDF1 (keratinocyte differentiation factor 1)
- KLF5 (KLF transcription factor 5)
- KPNA7 (karyopherin subunit alpha 7)
- KRT13 (keratin 13)
- KRT15 (keratin 15)
- KRT16 (keratin 16)
- KRT17 (keratin 17)
- KRT4 (keratin 4)
- KRT5 (keratin 5)
- KRT6A (keratin 6A)
- KRT6B (keratin 6B)
- KRT80 (keratin 80)
- LAD1 (ladinin 1)
- LAMB3 (laminin subunit beta 3)
- LAMC2 (laminin subunit gamma 2)
- LCN2 (lipocalin 2)
- LY6D (lymphocyte antigen 6 family member D)
- MAL2 (mal, T cell differentiation protein 2)
- MISP (mitotic spindle positioning)
- MPZL2 (myelin protein zero like 2)
- MST1R (macrophage stimulating 1 receptor)
- NECTIN4 (nectin cell adhesion molecule 4)
- OVOL1 (ovo like transcriptional repressor 1)
- OVOL2 (ovo like zinc finger 2)
- P2RY2 (purinergic receptor P2Y2)
- PKP1 (plakophilin 1)
- PKP3 (plakophilin 3)
- PPL (periplakin)
- PROM2 (prominin 2)
- PRR15L (proline rich 15 like)
- PRRG4 (proline rich and Gla domain 4)
- PRSS22 (serine protease 22)
- PRSS8 (serine protease 8)
- PTK6 (protein tyrosine kinase 6)
- RAB25 (RAB25, member RAS oncogene family)
- RBBP8NL (RBBP8 N-terminal like)
- RNF223 (ring finger protein 223)
- S100A14 (S100 calcium binding protein A14)
- SACK1B (scaffolding CK1 anchoring protein B)
- SACK1H (scaffolding CK1 anchoring protein H)
- SCEL (sciellin)
- SCNN1A (sodium channel epithelial 1 subunit alpha)
- SDR16C5 (short chain dehydrogenase/reductase family 16C member 5)
- SERPINB5 (serpin family B member 5)
- SFN (stratifin)
- SLC24A4 (solute carrier family 24 member 4)
- SLC6A14 (solute carrier family 6 member 14)
- SLPI (secretory leukocyte peptidase inhibitor)
- SPINT1 (serine peptidase inhibitor, Kunitz type 1)
- SPRR1B (small proline rich protein 1B)
- ST14 (ST14 transmembrane serine protease matriptase)
- SULT2B1 (sulfotransferase family 2B member 1)
- SYT8 (synaptotagmin 8)
- TACSTD2 (tumor associated calcium signal transducer 2)
- TMC4 (transmembrane channel like 4)
- TMEM125 (transmembrane protein 125)
- TMEM184A (transmembrane protein 184A)
- TNS4 (tensin 4)
- TRIM29 (tripartite motif containing 29)
- TSPAN1 (tetraspanin 1)
- UGT1A6 (UDP glucuronosyltransferase family 1 member A6)
- VGLL1 (vestigial like family member 1)
